Organism: Rattus norvegicus
Source: miEAA, miRWalk GO mature

microRNAs (3):
rno-miR-132-3p, rno-miR-21-5p, rno-miR-494-3p

microRNA set: GO0046621 negative regulation of organ growth
